Organism: Mus musculus
Source: Mouse Genome Informatics, Mammalian Phenotype annotations of single-gene genotypes

Genes whose perturbation gives this phenotype (13):
- Tnfrsf1a (tumor necrosis factor receptor superfamily, member 1a): Tnfrsf1a<tm1Blt>/Tnfrsf1a<tm1Blt> PMID:9177215
- Tnf (tumor necrosis factor): Tnf<tm1Gkl>/Tnf<tm1Gkl> PMID:9177215; Tnf<tm1Ljo>/Tnf<tm1Ljo> PMID:15832287; Tnf<tm1Jods>/Tnf<tm1Jods> PMID:9368616; 2 more
- Nkx2-3 (NK2 homeobox 3): Nkx2-3<tm1Hha>/Nkx2-3<tm1Hha> PMID:10790368
- Agr2 (anterior gradient 2): Agr2<tm1.2Lpkn>/Agr2<tm1.2Lpkn> PMID:20025862
- Prkcz (protein kinase C, zeta): Prkcz<tm1Jmos>/Prkcz<tm1Jmos> PMID:11684013
- Nfkb1 (nuclear factor of kappa light polypeptide gene enhancer in B cells 1, p105): Nfkb1<tm1Bal>/Nfkb1<tm1Bal> PMID:12055593
- Bcl3 (B cell leukemia/lymphoma 3): Bcl3<tm1Rie>/Bcl3<tm1Rie> PMID:12055593
- Itgb7 (integrin beta 7): Itgb7<tm1Cgn>/Itgb7<tm1Cgn> PMID:8684468
- Nfkb2 (nuclear factor of kappa light polypeptide gene enhancer in B cells 2, p49/p100): Nfkb2<tm1Rsch>/Nfkb2<tm1Rsch> PMID:12055593
- Ccr6 (C-C motif chemokine receptor 6): Ccr6<tm1Gma>/Ccr6<tm1Gma> PMID:11254677
- Fgl2 (fibrinogen-like protein 2): Fgl2<tm1Pam>/Fgl2<tm1Pam> PMID:18097026
- Ca6 (carbonic anhydrase 6): Car6<tm1Pwp>/Car6<tm1Pwp> PMID:20835760
- Tnfrsf13b (tumor necrosis factor receptor superfamily, member 13b): Tnfrsf13b<tm1Vmd>/Tnfrsf13b<tm1Vmd> PMID:11429549

Further genes annotated to more specific terms (17):
Ccr7 Cyld Ptpn22 Pou2af1 Cacnb4 Foxn1 Bcl6 Igh Pik3cd Stk4 Tgfb1 Prkcd Wipf1 Mir155 Icos Igkc Aicda

Phenotype: abnormal Peyer's patch follicle morphology
any structural anomaly of the area of the Peyer's patch normally occupied by B cells
Identifier: MP:0002389
Parent terms: is a abnormal Peyer's patch morphology
Child terms with annotated genes: abnormal Peyer's patch germinal center morphology (20); abnormal Peyer's patch T cell area morphology (8)
